# B3GNT6

Organism: Homo sapiens
Source: Harmonizome dataset Pathway Commons Protein-Protein Interactions
Set type: interacting protein
Association: protein-protein associations from low-throughput or high-throughput protein-protein interaction data
Measurement: association by data aggregation

UDP-GlcNAc:betaGal beta-1,3-N-acetylglucosaminyltransferase 6.  (NCBI Entrez Gene Database, 192134)

Genes (18):
- MUC20 (mucin 20, cell surface associated)
- MUC16 (mucin 16, cell surface associated)
- MUCL1 (mucin like 1)
- MUC17 (mucin 17, cell surface associated)
- MUC4 (mucin 4, cell surface associated)
- MUC2 (mucin 2, oligomeric mucus/gel-forming)
- MUC19 (mucin 19, oligomeric (gene/pseudogene))
- MUC3A (mucin 3A, cell surface associated)
- MUC21 (mucin 21, cell surface associated)
- MUC12 (mucin 12, cell surface associated)
- MUC15 (mucin 15, cell surface associated)
- MUC6 (mucin 6, oligomeric mucus/gel-forming (gene/pseudogene))
- MUC13 (mucin 13, cell surface associated)
- MUC5B (mucin 5B, oligomeric mucus/gel-forming)
- MUC1 (mucin 1, cell surface associated)
- MUC3B (mucin 3B, cell surface associated)
- MUC5AC (mucin 5AC, oligomeric mucus/gel-forming)
- MUC7 (mucin 7, secreted)

Link: http://www.ncbi.nlm.nih.gov/gene/192134
